autosomal recessive distal hereditary motor neuronopathy 1
Xenopus tropicalis, Alliance of Genome Resources disease annotations

A spinal muscular atrophy characterized by autosomal recessive inheritance of severe respiratory distress resulting from diaphragmatic paralysis that predominantly involves the upper limbs and distal muscles that has material basis in homozygous or compound heterozygous mutation in the IGHMBP2 gene on chromosome 11q13.

Identifier: DOID:0111064
Synonyms: autosomal recessive distal spinal muscular atrophy 1; autosomal recessive spinal muscular atrophy with respiratory distress; DHMN6; diaphragmatic spinal muscular atrophy; distal hereditary motor neuronopathy, autosomal recessive 1; distal hereditary motor neuronopathy, Harding type VI
Parent terms: is a autosomal recessive distal hereditary motor neuronopathy; is a newborn respiratory distress syndrome
Evidence codes: IEA electronic annotation

Associated genes (1):
- ighmbp2 (immunoglobulin mu DNA binding protein 2): implicated via orthology, IEA based on HCS1 (Sce), IGHMBP2 (Hsa), Ighmbp2 (Mmu)
